DNA topoisomerase complex (ATP-hydrolyzing)
Homo sapiens, miEAA, miRPathDB GO Cellular component mature

microRNAs (1):
hsa-miR-186-5p
